Organism: Mus musculus
Source: Enrichr library ChEA 2022
Set type: target genes near binding peaks of a transcription factor in ChIP experiments
Resource: https://maayanlab.cloud/chea3/

Genes (2803):
a, A1bg, A2ml1, Aaas, Aadac, Aanat, Aar2, Aarsd1, Abat, Abcb5, Abcb9, Abcc10, Abcc9, Abcd2, Abcg1, Abcg4, Abhd2, Ablim1, Acacb, Acad10, Acadl, Acads, Acap1, Acbd6, Accsl,
Acer3, Ackr4, Acmsd, Acot6, Acp1, Acr, Acsbg1, Acsl5, Acsl6, Acss1, Actl6b, Actn2, Acvr1b, Acy3, Ada, Adam10, Adam28, Adam30, Adamts12, Adamts18, Adamts8, Adat1, Adat2, Adcyap1r1, Adipor1,
Adipor2, Adnp, Adora2a, Adprh, Afmid, Agap2, Agbl4, Agbl5, Agl, Agpat3, Agrp, Ahcyl2, Ahnak, Ahsg, Aicda, Aida, Aifm3, Aim2, Ajuba, Akap8l, Akirin2, Akr1d1, Akt1s1, Alcam, Aldh1l1,
Aldh2, Aldh3b1, Aldh9a1, Alg12, Alox15, Alox5ap, Ampd2, Ampd3, Amt, AMY2A, Amz1, Anapc10, Anapc5, Angel2, Angpt1, Angptl3, Ank1, Ank3, Ankfn1, Ankrd11, Ankrd2, Ankrd35, Ankrd44, Ankrd46, Ankrd52,
Ankrd6, Anks1b, Anks6, Anln, Ano3, Ano4, Ano7, Anp32e, Anxa11, Anxa5, Anxa6, Ap1s1, Ap1s3, Ap2a2, Ap3m1, Ap5z1, Apba1, Apba2, Apc2, Apmap, Apoa2, Apob, APOBEC3A, Apobec4, Apol8,
Apold1, Appl1, Aqp5, Aqp6, Arap3, Arcn1, Arfip2, Arg1, Arhgap12, Arhgap22, Arhgap25, Arhgap27, Arhgap29, Arhgap30, Arhgap31, Arhgdib, Arhgef10l, Arhgef16, Arhgef25, Arhgef26, Arhgef28, Arhgef4, Arid5b, Arih1, Arl14ep,
Arl4a, Arl6ip5, Armc1, Armc3, Armc5, Armcx5, Arnt2, Arpc1a, Arpc3, Arpc4, Arpc5, Arpp21, Arrdc3, Arrdc5, Asah1, Asb1, Asb10, Asb2, Asb4, Asb9, Ascc1, Ascl1, Ascl3, Asic3, Asic5,
Aspa, Asprv1, Astl, Atad2b, Atf3, Atf6, Atf6b, Atg14, Atn1, Atp13a1, Atp13a3, Atp13a4, Atp1a1, Atp1a2, Atp1a3, Atp1a4, Atp1b1, Atp1b3, Atp6v1d, Atp6v1f, Atp6v1h, Atp8b2, Atrip, Atrn, Atxn1,
Aup1, Aurkaip1, Aurkb, Avil, Axl, AZU1, B3galt2, B3galt5, B3gnt3, B3gnt8, B3gnt9, B4galnt3, B4galt2, B4galt3, Bag3, Bag6, Baiap3, Banf2, Basp1, Bbs1, Bbs4, Bcap31, Bcar1, Bcar3, Bckdk,
Bcl3, Bcl6, Bclaf1, Bco2, Bdh2, Bdnf, Bdp1, Best1, Best3, Bet1, Bhlhe22, Bicc1, Bik, Birc6, Birc7, Blmh, Bloc1s2, Bloc1s4, Bloc1s6, Bmp8a, Bmp8b, Bms1, Bnc2, BOD1L2, Bola1,
Bpifa2, Bpifb2, Brat1, Brinp3, Bscl2, Bsg, Bst1, Bst2, Btbd1, Btbd7, BTN3A1, Btnl1, Bud31, C1qtnf1, C1qtnf3, C1ra, C2cd4b, C2cd4d, C3ar1, C5ar1, C5ar2, Ca14, Ca5a, Ca7, Caap1,
Cab39l, Cables1, Cabp5, Calb2, Calcb, Cald1, Calhm2, Caln1, Calu, Camk1, Camkk2, Camsap1, Canx, Capg, Capn2, Capn8, Capns2, Capzb, Card11, Card14, CARD8, Cartpt, Casc3, Caskin2, Casp2,
Casp6, Casp7, Casp8ap2, Casq1, Casz1, Cat, Catsper1, Catsper4, Catsperg2, Cav2, Cblc, Cbx1, Cbx2, Cc2d1b, Ccar1, Ccar2, Ccbe1, CCDC102B, Ccdc110, Ccdc124, Ccdc134, Ccdc137, Ccdc141, Ccdc157, Ccdc170,
Ccdc181, Ccdc182, Ccdc25, Ccdc28a, Ccdc30, Ccdc34, Ccdc50, Ccdc62, Ccdc68, Ccdc77, Ccdc80, Ccdc86, Ccdc91, Cchcr1, Cckar, Ccl24, Ccl25, Ccl8, Ccm2, Ccnb1ip1, Ccnd2, Ccndbp1, Cd19, CD1C, Cd1d1,
Cd1d2, Cd200r1, Cd247, Cd276, Cd300a, Cd300lb, Cd300ld, Cd33, Cd4, Cd44, Cd47, Cd48, Cd53, CD58, Cd63, Cd72, Cd74, Cd79b, Cd83, Cd84, Cd8a, Cdadc1, Cdc42ep3, Cdc42se1, Cdca3,
Cdca7l, Cdh11, Cdh16, Cdh17, Cdhr2, Cdhr3, Cdipt, Cdk13, Cdk14, Cdk15, Cdk17, Cdk2ap1, Cdk2ap2, Cdk3, Cdk7, Cdk8, Cdkl1, Cdkn2aip, Cdkn2b, Cdrt4, Cdx1, Ceacam1, Ceacam16, Ceacam20, CEACAM21,
Ceacam3, CEACAM4, Ceacam5, CEACAM7, CEACAM8, Cela1, Cela2a, Cela3b, Celf3, Celf5, Cenpn, Cep112, Cep290, Cep41, Cep57, Cep57l1, Cep63, Cers5, Ces5a, Cetn1, Cflar, Cggbp1, Cgn, Chadl, Champ1,
Chat, Chi3l1, Chid1, Chmp3, Chmp4c, Chmp5, Chn2, Chrdl1, Chrm1, Chrna10, Chrna2, Chst4, Chsy3, Chuk, Cimap1d, Cimap3, Cimip2b, Clcc1, Clcn7, Cldn10, Cldn14, Cldn15, Cldn16, Cldn24, Cldn4,
Cldn8, Clec10a, Clec16a, Clec1a, Clec3a, Clec4d, Clec9a, Clic4, Clip2, Clip4, Clk3, Cln6, Clps, Clrn1, Clrn2, Clstn1, CLTCL1, CLUL1, Clybl, Cmc1, Cmtm4, Cmya5, Cnn1, Cnnm2, Cnnm3,
Cnr2, Cnrip1, Cntf, Cntln, Cntn1, Cntn4, Cntnap2, Col14a1, Col22a1, Col27a1, Col5a1, Col5a2, Col6a1, Col9a1, Colec10, Colec11, Colgalt1, Colq, Commd10, Copb2, Copg2, Coprs, Cops3, Cops4, Cops6,
Coro1c, Coro2b, Cox11, Cox6a2, Cox7a1, Cpa3, Cpa5, Cpap, Cpm, Cpsf1, Cpsf3, Cpsf6, Cpt1b, Cpt1c, Creb3l1, Creb3l2, Creb3l4, Creb5, Crebbp, Creg1, Creld1, Crhbp, Crhr2, Crisp3, Crispld1,
Crk, Crnn, Cry2, Cryl1, Csdc2, Csf3, Csgalnact1, Cspg4, Csrnp1, Cst8, Cst9, Cstl1, Ctag2, Ctcf, Ctf1, Ctnna2, Ctrl, Ctsb, Ctse, CTSV, Cttnbp2nl, Ctxn3, Cul2, Cux2, Cuzd1,
Cxcl17, Cxcr2, Cxxc1, Cyb561, Cyb5r3, Cygb, Cyp11b2, Cyp1a1, CYP2C18, CYP2C8, CYP2J2, CYP4F12, Cyp4f18, CYP4F8, Cyp4x1, CYP4Z1, Cyp7b1, Cyp8b1, Cyth2, Daam1, Dach2, Dag1, Daxx, Dazap2, Dazl,
Dbndd1, Dcaf11, Dcaf8, Dcakd, DCD, Dchs1, Dclk3, Dcp1b, Dcp2, Dcps, Dcst1, Dctn1, Dctn3, Dctn6, Ddah1, Ddc, Ddit3, Ddr2, Ddx19b, Ddx50, Ddx56, Ddx59, Decr1, DEFB110, DEFB116,
DEFB132, DEFB135, Degs1, Dennd4b, Dffa, Dgat1, Dgka, Dgkb, Dgkd, Dgkh, Dgkz, Dguok, Dhps, Dhrs13, DHRS4L2, Dhtkd1, Hrh2, Dhx40, Diaph2, Dio1, DIRAS3, Disp1, Dkk4, Dlec1, Dlg3,
Dll1, Dlx5, Dmbx1, Dmd, Dmkn, Dmtn, Dmwd, Dnah1, Dnah2, Dnah9, Dnaja1, Dnajc21, Dnajc5, Dnase1l1, Dnase2b, Dnlz, Dnm1, Dnmt3a, Dnmt3b, Dnttip1, Dock10, Dock4, Dock5, Dok7, Dolk,
Dpf3, Dph1, Dpm2, Dpm3, Dpys, Dpysl2, Dpysl3, Dram2, Drg2, Dsc2, Dsn1, Dst, Dstyk, Dtna, Dus2, Dus3l, Dus4l, Dusp10, Dusp23, Dusp28, Dusp6, Dync1h1, DYNLT1, Dyrk4, Dysf,
Dytn, E2f2, Eaf2, Eapp, Ebf2, Ece1, Ece2, Ecel1, Eci1, Edn1, Ednrb, Eeig1, Efcab12, Efcab9, Efhd1, Efna1, Efna3, Egf, Egfl6, Egfl7, Egfl8, Egr2, Egr4, Ehd4, Eif3d,
Eif3k, Eif4b, Eif4ebp1, Eif4ebp2, Eif4g2, Eif4g3, Elf3, Elk4, Elmo1, Elovl3, Elovl5, Elp3, Elp6, Emb, Emc3, Emilin1, Enam, Enho, Enkd1, Enkur, Eno1, Eno2, Eno3, Entpd3, Entpd4,
Eomes, Epc1, Epdr1, Epha3, Ephb6, Eps8, Eps8l1, Eps8l3, Eral1, Erlin2, Ermap, ERVFRD-1, ERVV-2, Esco2, Esr2, Esrp1, Esrra, Esrrb, Etv1, Etv2, Etv4, Eva1a, Eva1c, Exd1, Exoc8,
Ext1, Ext2, Eya4, F13a1, Faah, Fabp4, Fabp5, Fabp6, Fads6, Fah, Fam107a, Fam110d, Fam131c, Fam135b, Fam161a, Fam161b, Fam167a, Fam171a2, Fam171b, Fam186a, Fam193a, Fam193b, Fam199x, FAM205A, FAM209B,
Fam222a, Fam229a, Fam32a, Fam3b, Fam53a, Fam78b, Fam91a1, Fam98a, Fam98b, Farp2, Farsa, Fastk, Fate1, Fbl, Fbn1, Fbp1, Fbxl16, Fbxo24, Fbxo32, Fbxo38, Fbxo48, Fbxw11, Fbxw7, Fcamr, Fcgr4,
Fcgrt, Fcho1, Fcrl6, Fdft1, Fdps, Fem1b, Fem1c, Fgf12, Fgf14, Fgf17, Fgf23, Fgf6, Fgf8, Fgfbp3, Flg, Fgl2, Fhl2, Ficd, Filip1, Filip1l, Fkbp14, Fkbp5, Fktn, Flcn, Flii,
Flot1, Flt3l, Flywch1, Fntb, Foxa2, Foxe1, Foxf2, Foxh1, Foxj2, Foxn4, Foxo3, Foxp2, Foxr1, Foxs1, Fra10ac1, FRG2C, Frmd3, Frmd4a, Frmd4b, Fscn2, Fstl4, Fth1, Ftmt, Fuca1, Fuca2,
FUT10, Fut4, FUT6, Fxyd5, Fyco1, Fzd5, Fzr1, G0s2, G3bp2, G6pc3, GAB4, Gabarapl2, Gabbr1, Gabrb2, Gabrr1, Gal, Gal3st1, Gal3st4, Galnt9, Gas2, Gas2l1, Gas7, Gatad1, Gbx2, Gcc1,
Gclc, Gcm2, Gcnt2, GCSAML, Gde1, Gdf3, Gdi2, Gdpd4, Gfm1, Gfm2, Gfod1, Gfra3, Gfral, Galt, Ghrhr, Ghrl, Gigyf2, Gimap1-gimap5, Gimap5, Gimap7, Gimd1, Gipc3, Gja1, Gja5, Gjb6,
Gjc2, Gjd4, Gkn2, Glce, Glo1, Glp2r, Glt6d1, Glt8d1, Glt8d2, Gltpd2, Glyctk, Gm13377, Gm40318, Gmnn, Gna12, Gnai1, Gnal, Gnat1, Gnb3, Gnb4, Gne, Gng11, Gnptg, Golga4, Golt1a,
Golt1b, Gon4l, Gorasp1, Got1, Gpatch3, Gpatch4, Gpc1, Gpc2, Gpd1, Gpld1, Gpm6b, Gpr137b, Gpr137c, Gpr141, Gpr15, Gpr153, Gpr156, Gpr180, Gpr19, Gpr39, Gpr55, Gpr6, Gpr63, Gprasp1, Gprc5a,
Gprc5d, Gprin2, Gpt2, Gpx2, Gpx3, Gpx5, Gpx7, Grb10, Greb1, Gria2, Grik4, Grin1, Grin2d, Grip2, Grk4, Grm2, Grm3, Grpel1, Grsf1, Gsc2, Gsg1, Gsg1l, Gsto2, Gstt1, Gtf2b,
Gtf2e2, Gtf2f2, Gtpbp2, Gtpbp4, Gtsf1, GUCA1C, Gucd1, Gucy1a2, Guk1, Gulp1, Gxylt1, Gyg1, Gys1, Gzmm, Haghl, Hal, Hapln2, Hapln4, Has3, Hax1, Hbs1l, Hcar1, Hcst, Hdac10, Hdac9,
Heatr4, Heg1, Helb, Helz2, Hepacam, Hes6, Hes7, Heyl, Hgd, Hgfac, Hic1, Hif3a, Higd1a, Higd1c, Hilpda, Hint3, Hipk2, Hipk3, HLA-DMB, HLA-DOA, HLA-DQA1, HLA-DQB2, HLA-DRB1, HLA-DRB5, Hlx,
Hmces, Hmcn1, Hmgcl, Hmgn1, Hmox2, Hnf4a, Hnrnpab, Hnrnpd, Hnrnpu, Hnrnpul1, Hoxa3, Hoxa5, Hoxa7, Hoxb7, Hoxc10, Hoxd9, Hpdl, Hps3, Hpse, Hras, Hrh1, Hrnr, Hs2st1, Hs3st2, Hsd17b8,
Hsd3b7, Hsf1, Hspa12b, Hspa8, Hspb6, Htr1a, Htr2a, Htr3b, HTR3E, Htra1, Htt, Dap, Icos, Id1, Ier5, Iffo1, Ifi211, Ifi27, Ifit3, IFIT5, Ifna2, Ifngr1, IFNL1, Ift43, Ift56,
Igfbp1, Igfbp6, Igsf23, Igsf8, Ikbke, Il12rb2, Il15, Il17f, Il17rc, Il18rap, Il19, Il1b, Il1r2, Il1rn, Il20, Il20rb, Il25, Il31ra, Il33, Il34, Il36rn, Il4ra, Il6, Il7, Ildr2,
Impa2, Impact, Inca1, Inf2, Ing1, Inip, Inmt, Inpp4a, Inpp5e, Inpp5j, Inppl1, Insc, Ints1, Ints10, Ints3, Ipo4, Iqcc, Iqcg, Iqcj, Iqgap3, Iqsec3, Irak3, Irf5, Irs2, Isg20l2,
ISOC2, Isyna1, Itch, Itga10, Itga3, Itgb1bp2, Itgb2, Itih6, Itk, Itln1, ITLN2, Itprip, Ivl, Ivns1abp, Izumo2, Jak3, Jdp2, Jph4, Jrkl, Jsrp1, Kalrn, Kansl1l, Kansl3, Kazn, Kcna2,
Kcne1, Kcng1, Kcnh2, Kcnip3, Kcnip4, Kcnj1, Kcnj15, Kcnj4, Kcnj9, Kcnk10, Kcnk16, Kcnk4, Kcnmb3, Kcnn3, Kcnq3, Kcnt2, Kctd1, Kctd15, Kctd3, Kctd5, Kctd6, Kdm4c, KIAA0408, KIAA0586, KIAA0930,
KIAA1522, Kif11, Kif2b, Kif3c, Kif6, Kitl, Klf4, Klhdc10, Klhdc9, Klhl24, Klhl3, Klhl8, Klkb1, Kmt2d, Kras, Krt15, Krt19, Krt2, Krt33b, Krt36, KRT38, Krt4, Krt6b, Krt7, Krt71,
Krt78, Krt79, Krt8, Krt82, Krt83, KRTAP10-5, KRTAP10-8, Krtap16-1, Krtap17-1, KRTAP2-2, Krtap20-1, Krtap24-1, Krtap26-1, Krtap4-8, Krtap5-1, KRTAP5-10, KRTAP5-6, Krtap7-1, Krtap9-1, Ksr2, Ky, L3mbtl1, Lama3, Lamtor1, Lancl1,
Laptm5, Larp1, Larp4, Lars2, Lax1, Layn, Lca5, Lce1c, Lce1d, Lce1m, Lce3c, Lce6a, Lck, Lcor, Ldb2, Ldb3, Ldlrad3, Ldlrad4, Leap2, Lefty1, Lemd1, Lemd2, Leprotl1, Letmd1, LGALS13,
Lgr6, Lhx3, Lhx8, Lhx9, Lig4, LILRA4, Limch1, Lin28b, Lin7a, Lin9, Lingo4, Lipa, Lipg, Lix1l, Llgl2, Llph, Lmbr1l, Lmna, Lmo3, Lnpep, LOC441155, Loxl1, Loxl2, Lpar3, Lpar6,
Lpin1, Lpp, Lrfn2, Lrguk, Lrit3, Lrp10, Lrpap1, Lrrc1, Lrrc2, Lrrc20, Lrrc27, Lrrc28, Lrrc34, LRRC37B, Lrrc3b, Lrrc43, Lrrc57, Lrrc58, Lrrc61, Lrrcc1, Lrrd1, Lrrk1, Lrrn1, Lrrtm3, Lsm10,
Lsm3, Lsm4, Lsm5, Lsm7, Lsp1, Lsr, Lst1, Lta4h, Ltb, Ltbp1, Ltbr, Ltf, Ltn1, Ly6d, Ly6g6c, Ly6g6d, Ly6h, Ly6k, Ly86, Lynx1, Lypla2, Lyrm2, Lyset, Lysmd1, Lyz1,
Lyzl6, Lzts1, M1ap, Mafk, MAGEA11, Magea4, Mageb3, Bap1, Magi1, Magix, Mamdc4, Maml3, Mamstr, Man2a2, Man2c1, Maoa, Map10, MAP1LC3B2, Map2k2, Map2k3, Map2k6, Map3k14, Map3k2, Map3k4, Map3k6, Map3k7cl,
Map4, Map4k1, Gck, Map6d1, Map7, Mapk10, Mapre2, Ebf3, Mark2, Masp2, Mast3, Mat2b, Matn4, Pcm1, Mbd4, Mbip, Mbnl1, Mc3r, Mcat, Mcc, Mcf2l, Mcidas, Mcm2, Mcm3ap, Mcm7,
Mcrs1, Mdm2, Mdm4, Mdn1, Med13, Med14, Mefv, Megf9, Men1, Mertk, Mesp1, Mest, Hgf, Metap1d, Mettl13, Mettl17, Mettl18, Mex3c, Mfap5, Mfn2, Mfrp, Mfsd1, Mgat4a, Mgat5b, Mgst1,
Mical2, Micall2, Mier2, Mif, Mill2, Mims1, Mip, Mixl1, Mki67, Mkx, Mlc1, Mlf2, MLNR, Mlx, Mmab, Mmp11, Mmp14, Mmp15, Mmp19, MMP26, Mmp28, Mmrn2, Mn1, Mns1, Mob2,
Mob3b, Mob3c, Mob4, Mocos, Mogat1, Mok, Mospd1, Mospd3, Moxd1, Mpc1l, Mpi, Mplkip, Mpnd, Mpz, Mrap2, Mras, Mri1, Mrm1, Mro, Mroh5, Mrpl1, Mrpl11, Mrpl12, Mrpl16, Mrpl19,
Mrpl2, Mrpl4, Mrpl51, Mrpl52, Mrpl55, Mrps10, Mrps15, Mrps17, Mrps18b, Mrps18c, Mms19, Ms4a7, Ms4a8a, Msc, Pip, Msra, Mss51, MT1E, MT1M, Mtcl2, Mtfr1, Mtfr2, Mthfd1, Mthfd2, Mtif3,
Mtmr10, Mtmr11, Mtmr14, Mtor, Mtx1, Mtx3, Muc1, Muc17, Muc19, Muc2, Mvk, Mvp, Mxra8, Mybpc3, Mybph, Mycn, Myd88, Myf6, Myh13, Myh14, Myh6, Myh7, Myl3, MYL5, Myo1a,
Myo1b, Myoc, Myog, Myom3, Mypn, Nacad, Nacc2, Naga, Nat1, Nav3, Nbas, NBPF1, NBPF10, NBPF15, Nbr1, Ncan, Ncf2, Nck1, Ncoa3, Ncoa7, Ncr1, Ncr3-ps, Ncstn, Ndrg1, Ndrg4,
Ndufaf6, Ndufb10, Ndufs2, Ndufs7, Necab1, Necab3, Nedd4l, Nek3, Nek7, Nelfcd, Nell1, Nell2, Nenf, Neurog3, Nfasc, Nfe2l3, Nfil3, Nfix, Nhlrc2, Nid1, Nim1k, Ninj2, Nipa1, Nipal4, Nkain3,
Nkain4, Nkapl, Nkg7, Nkx2-5, Nlgn3, Nlrc5, Nlrp3, Nlrp4e, Nlrp5, Nlrp6, Nmb, Nme1-nme2, Nme8, Nmnat3, Nob1, Nod2, Nodal, Nol10, Nol12, Arc, Nop14, Nop2, Nos1ap, Nos2, NOX5,
Npc1l1, Npy4r, Nr1d2, Nr1i2, Nr2f6, Hrg, Nrg1, Nrg3, Nrg4, Nrp2, Nrros, Nrxn1, Nrxn2, Nsg1, Nsmce2, Nt5m, Ntf3, Ntn5, Nubp1, Nudt13, Nudt17, Nudt19, Nufip2, Nuggc, Nup62, Nutf2,
Nxn, NXPE1, Nxpe3, Nxph4, Obscn, Odam, Odf2, Ofd1, Olfml2a, Olfml3, Oma1, Ooep, Opalin, Opn1sw, Opn4, Or10g3, OR10J1, Or10j5, Or10z1, Or13g1, Or13j1, OR1L6, Or2a12, OR2A2, OR2AE1,
OR2AK2, OR2AP1, Or2b11, Or2b2, Or2c1, Or2f1, Or2f2, Or2h2, OR2M4, OR2T10, Or2t6, OR2Z1, Or3a1, OR4C16, OR4D9, Or4f6, Or4k2, Or52b2, OR52I1, Or52l1, OR5A2, Or5b3, OR5D13, OR5H2, Or5k3,
OR5L1, OR5P3, Or6c2, OR6C4, Or6c75, Or6k6, OR6Q1, OR6T1, OR7A10, OR7G3, Or8b8, Or8d1, OR8G1, Or9a2, Or9a4, Orc3, Osbp, Osbp2, Osbpl2, Osbpl3, Ost4, Otx1, Ovgp1, Oxr1, P2rx2,
P2rx4, P2ry10, P2ry12, P2ry14, Pa2g4, PAAF1, Pabpc4l, Pacsin1, Pacsin2, Paep, Pafah1b2, Pah, Pak3, Panx1, Paqr6, Paqr8, Paqr9, Parp3, Parp4, Parvb, Pate2, Pax4, Pbx2, Pbxip1, pc,
Pcbp4, Pcdh12, Pcdh8, Pcdha10, Pcdhb9, Pcdhga12, Pcdhga4, Pcdhgb6, Pcgf1, Pcgf3, Pcgf5, Pck1, Pcmt1, Pcsk1, Pcsk2, Pcsk9, Pcyox1l, Pcyt1a, Pdcd2, Pde11a, Pde1b, Pde4a, Pde4d, Pde4dip, Pde6a,
Pde6b, Pde6c, Pdgfd, Pdgfrl, Pdia2, Pdlim4, Pdlim7, Pdpk1, Pdss1, Pdss2, Pdx1, Pdzd9, Pdzk1, Pdzrn4, Pea15a, Pear1, Pecam1, Pemt, Per1, Pex11g, Pex16, Pex19, Pfdn1, Pfkm, Pgap2,
Pgc, Pglyrp3, Pgm1, Pgpep1l, Pgrmc2, Pgs1, Phb2, Phf21a, Phldb2, Phlpp2, Phtf1, Phyh, Phyhd1, Phyhip, Pi4k2a, Pianp, Pid1, Pigc, Pigm, Pigr, Pigv, Pih1d1, Pik3r1, Pik3r4, Pinlyp,
Pknox2, Pkp2, Pla2g3, Pla2g4d, Plcd1, Plcd3, Plcxd3, Pld4, Pld5, Plec, Plek, Plek2, Plekha4, Plekhg5, Plekhh1, Plekhs1, Plet1, Pls1, Plscr2, Plscr3, Plxna2, Plxna4, Pm20d1, Pmaip1, Pmel,
Pmf1, PMF1-BGLAP, Pmvk, Pnkd, Pnmt, Pnoc, Pnp, Pnpla1, Pnpla8, Pogk, Pogz, Polb, Pole, Pole2, Polq, Polr1b, Polr2c, Polr2h, Polr2i, Polr3a, Polr3b, Polr3e, Pon1, Pon2, Pou3f4,
Pou5f1, Pparg, Ppcdc, Ppcs, Ppfia4, Ppfibp2, Ppie, Ppil1, Ppm1k, Ppm1l, Ppm1m, Ppp1cb, Ppp1r11, Ppp1r12c, Ppp1r14d, Ppp1r15b, Ppp1r1b, Ppp1r2, Ppp1r35, Ppp1r3a, Ppp1r3b, Pptc7, Pqbp1, PRB4, Prdm1,
Prdm13, Prdm15, Prdm6, Prdm8, Prdx1, Prdx6, Prelp, Prep, Prickle1, Prickle2, Prim2, Prkaa2, Prkab2, Prkaca, Prkacb, PRKACG, Prkcz, Prkg1, Prkg2, Prkrip1, Prlr, Prmt8, Prnp, Prok1, Prokr2,
Prom1, Prop1, Prox1, Proz, Prph, Prr12, Prr15, PRR5-ARHGAP8, Prr9, Prrc2b, Prrc2c, Prrt4, Prss1, Prss41, Psca, Psd, Psd3, Psen1, Psenen, PSG3, PSG8, Psma4, Psma6, Psmb4, Psmb7,
Psmd4, PSORS1C1, Tep1, Ptgdr2, Ptgs1, Ptp4a2, Ptpn2, Ptpn22, Ptpn3, Ptpn7, Ptpra, Ptprb, Ptprcap, Ptprh, Puf60, Purg, Pus1, Pusl1, Pvr, Pwwp2a, Pmp22, Pxn, Pxt1, Pygm, Pyroxd2,
Qdpr, Qprt, Qrfpr, Qtman, R3hcc1l, Rab12, Rab27b, Rab33b, Rab34, Rab3b, Rab44, Rab5b, Rab5c, Rab6b, Rab8a, Rab9, Rabac1, Rabep1, Racgap1, Rad1, Rad18, Rad9a, RAET1G, Raf1, Ralgapa2,
Ralgps2, Ranbp17, Rangrf, Rap1gap, Rap2a, Rapgefl1, Rarg, Rasal1, Rasal2, Rassf5, Rassf6, Rassf8, RAX2, Rbl2, Rbm18, Rbm4b, RBP5, Rbpms, Rchy1, Rcor1, Rd3, Rdh11, Rdh14, Recql4, Recql5,
REG1B, Reg3a, Rem1, Rep15, Repin1, Rexo4, Rfc3, Rfc5, Rfx3, Rgma, Rgmb, Rgs14, Rgs2, Rgs21, Rgs3, Rgs8, Rhag, Rhbdd2, Rhbdl1, Rhbg, Rhno1, Rhobtb2, Rhog, Rhoj, Rictor,
Rilpl1, Rims2, Riok2, Cck, Ripk2, Rita1, Rln1, Rmdn2, Rnase12, Rnd1, Rnd3, Rnf125, Rnf138, Rnf152, Rnf187, Rnf19a, Rnf20, Rnf214, Rnf26, Rnf31, Rnf40, Rnf41, Rnf6, Sag, Rnft1, Rngtt,
Robo4, Rogdi, Ropn1l, Rorc, Rpap1, Rpf1, Rpl10l, Rpl29, Rpl35, Rpl38, Rplp0, Rps15, Rps16, Rps19bp1, Rps20, Rps27a, Rps6ka1, Rps6ka2, Rps6ka5, Rps6kc1, Rps8, Rpusd3, Rpusd4, Rrm2b, Rrp15,
Rrp7a, Rsad2, Rsbn1, Rsl1d1, Rspo1, Rspry1, Rtbdn, Rtf1, Rtkn, Rtp1, Rtp2, Rufy4, Runx1, Rusc1, Ruvbl2, Rwdd2b, Rxrg, S100a1, S100a10, S100A12, S100a3, S100a5, S100a6, S100a9, S100b,
Cabp1, S1pr3, Sack1e, Sack1f, Sacs, Samd13, Samd9l, Sap18, Sapcd1, Sardh, Sbf1, Sbsn, Scaf4, Scaper, Cd36, Scarb1, Sccpdh, Scg3, Scgb1c1, SCGB1D2, SCGB1D4, SCGB2A1, Schip1, Scmh1, Scn4b, Scnm1,
Scnn1a, Scnn1b, Sco2, Scrib, Scube1, Sdc4, Sdhb, Sdhc, Sdk1, Sebox, Sec13, Sec14l4, Sec16b, Sec22a, Sec22c, Sec23a, Sec31b, Sec61a1, Selplg, Sema3a, Sema4a, Sema4g, Sla, Septin9, Serinc5,
Serpina10, Serpina12, Serpinb6a, Serpinb7, Serpinf2, Sertad3, Sesn2, Sesn3, Set, Setd6, Setmar, Sf3a2, Sf3b4, Sfrp2, Sfta2, SFTPA2, Sftpd, Sfxn2, Sgcz, Sgip1, Sgk2, Sh2d6, Sh3bgrl2, Sh3bp5, Sh3d19,
Sh3glb1, Sh3pxd2b, Shank3, Shc1, Shisa4, Shisa5, Shmt2, Shoc2, Sidt2, Siglec15, Siglece, Siglecl1, Sik2, Sik3, Sike1, Sipa1, SIRPG, Sirt7, Siva1, Six5, Skap1, Slamf9, Slc10a1, Slc10a6, Slc11a2,
Slc13a3, Slc13a4, Slc14a2, Slc16a3, Slc17a2, Slc17a3, Slc17a5, Slc19a2, Slc1a5, Slc22a13, Slc22a23, Slc23a1, Slc23a3, Slc24a1, Gda, Slc25a18, Slc25a25, Slc25a33, Slc25a44, Slc25a47, Slc25a51, Slc26a4, Slc27a5, Slc28a3, Slc29a2,
Slc2a1, Slc2a9, Slc30a10, Slc30a5, Slc35a3, Slc35b3, Slc35b4, Slc35c1, Slc35d2, Slc35f4, Slc35f6, Slc37a2, Slc38a10, Slc38a2, Slc38a4, Slc39a1, Slc39a10, Slc39a11, Slc39a3, Slc39a6, Slc39a7, Slc39a8, Slc41a3, Slc44a1, Slc44a5,
Slc45a4, Slc4a1, Slc4a11, Slc4a2, Slc4a5, Slc50a1, Rft1, Slc5a1, Slc5a11, Slc6a9, Slc7a4, Slc7a8, Slc9a1, Slc9a3, Slc9b2, SLCO1A2, Slco4a1, Slpi, Slurp1, Smap1, Smarca2, Smc2, Smc3, Smco2, Smim1,
Smim19, Smim20, SMIM21, Smim5, Smox, Smpd3, Smyd1, Smyd2, Smyd3, Snap25, Snapc5, Snd1, Snph, Snrk, Snrpf, Snrpg, Snupn, Snx10, Snx19, Snx27, Snx33, Soat1, Socs7, Sorbs1, Sorbs2,
Sorbs3, Sorl1, Sort1, Sos1, Sox14, Sox15, Spaca7, Spag1, Spag8, Spam1, Sparc, Spata20, Spata2l, Spata9, Spatc1, SPDYC, Specc1, Specc1l, Spef1, Spen, Spice1, Spidr, Spink13, Spink2, Spint3,
Spo11, Spon2, Spr, Spred1, Sprr1a, Sprr2d, Sprr2e, Sprr2f, Sprr2g, Sprr4, Spry2, Spryd3, Spsb3, Sptan1, Sptlc3, Srek1, Srgap3, Srl, Srp9, Srrm1, Srrm2, Srrm4, Srsf10, Ss18l2, Ssh3,
Ssr4, Sstr3, St14, St6galnac2, St6galnac4, St6galnac6, Stac3, Stag3, Stau1, Stk25, Stk35, Stmn1, Stmnd1, Stpg2, Stra6, Strip2, Stx2, Stxbp2, Stxbp3, Stxbp4, Stxbp5l, Sult2a1, Sult2b1, Sun1, Supt16,
Supt3, Supt6, Surf2, Surf6, Sv2a, Sv2b, Svopl, Swsap1, Sybu, Syce1l, Syndig1, Syngr2, Synm, Synpo, Synpo2, Syt10, Syt3, Syt7, Syt8, Taar6, TAAR8, Tac1, Tacc1, Tacc2, Tada1,
Taf1a, Taf3, Tagap, Tagln3, Tal1, Taldo1, Tamm41, Tanc1, Tango2, Tapbpl, Tarbp2, Tars2, TAS2R1, TAS2R13, TAS2R3, TAS2R40, TAS2R41, Tatdn1, Tbata, Tbc1d1, Tbc1d10c, Tbc1d2, Tbc1d22a, Tbc1d7, Tbccd1,
Tbcd, Tbrg1, Tbx10, Tbx15, Tbx3, Tbx6, Tc2n, Tcea2, Tcerg1, Me1, Tcf15, Tcf23, Tcf3, Tcf4, Tcp11l1, Tctn2, Tdg, Tdrd3, Tdrd5, Tdrd7, Tdrd9, Tead3, Teddm1a, Tef, Tekt5,
Terf1, Tert, Tesc, Tesk2, Tex22, Tex26, Tex30, Tex38, Tfap2a, Tfeb, Tff2, Tfr2, Tfrc, Tgfa, Tgm7, THAP9, Thbs3, Them5, Thnsl2, Thtpa, Tie1, Tigd3, TIGD6, Timm44, Timm50,
Tiparp, Tirap, Tjap1, Tjp3, Tk1, Tktl2, Tlk1, Tlr3, Tlr5, Tlr9, Tlx1, Tm2d1, Tm4sf19, Tm4sf20, Tmc5, Tmcc1, Tmcc3, Tmed3, Tmed9, Tmem106c, Tmem107, Tmem119, Tmem120a, Tmem120b, Tmem126a,
Tmem132a, Tmem132b, Tmem134, Tmem139, Tmem140, Tmem14a, TMEM14B, Tmem150b, Tmem154, Tmem168, Tmem184a, Tmem186, Tmem200a, Tmem229b, Tmem240, Tmem254, Tmem33, Tmem52, Tmem53, Tmem61, Tmem63a, Tmem64, Tmem65, Tmem67, Tmem68,
Tmem74, Tmem79, Tmem86a, Tmem88, Tmem95, Tmod3, Tmppe, Tmprss13, Tmt1a, Tmt1b, Tmtc1, Tnfrsf18, Tnfrsf19, TNFRSF6B, Tnfsf13, Tnip1, Tnip3, Tnmd, Tnnt3, Tnpo2, Tnr, Tomm22, Tomm40l, Tomm6, Top1,
Top2a, Tor1b, Lcp1, TP53BP2, Tpd52, Tpm2, Tprg1l, Traf3ip2, Traf7, Trak1, Trak2, Tram2, Trat1, Trem1, Treml2, Treml4, Trex1, Trim11, Trim15, Trim24, Trim41, Trim42, Trim54, Trim69, Trim71,
Triml1, Trip10, Trmt61a, Trnt1, Trp53i11, Trp53i13, Trp73, Trpc1, Trpm3, Trpm6, Trpv1, Trpv5, Trrap, Tsacc, Tsen2, Tsga10ip, Tsga13, Tspan11, Tspan13, Tspan17, Tspan18, Tspan3, Tspan33, Tspan4, Tspan9,
Tspo, Tspyl2, TSPYL6, Tsr1, Tssc4, Ttc16, Ttc23l, TTC31, Ttc33, Ttc36, Ttc8, Ttll11, Ttll6, Ttr, Tuba1c, Tuba4a, Tubb4b, Tuft1, Tulp2, Tulp3, Tulp4, Txlng, Txn2, Txndc5, Txnip,
Txnl4b, Ubac2, Ube2c, Ube2q1, Ube3b, Ube3c, Uba52, Ubr1, Ubr2, Ubxn11, Ubxn6, Uck2, Ucma, Ucp2, Ulbp1, Unc13a, Upk2, Uqcc5, Uri1, Usf1, Ush2a, Usp2, Usp24, Usp38, Usp4,
Usp44, Usp47, Usp5, Usp54, Uvssa, Vamp5, Vash2, Vat1l, Vcam1, Vcan, Vcf1, Vcpkmt, Vgll4, VNN2, Vopp1, Vpreb1a, Vps37c, Vps39, Vps45, Vps72, Vps8, Vrk2, Vsig10l, Vstm1, Vtcn1,
Vwa5a, Vwa7, Vwce, Vwde, Wasl, Wbp1l, Wdr26, Wdr41, Wdr48, Wdr55, Wdr6, Wdr64, Wdr72, Wdr74, Wfdc13, Wfdc2, Wfdc6b, Wnt1, Wnt2b, Wnt3a, Wnt5a, Wnt5b, Wwox, Xcr1, Xirp1,
Ydjc, ZACN, Zap70, Zbp1, Zbtb18, Zbtb20, Zbtb22, Zbtb33, Zbtb39, Zbtb43, Zbtb46, Zbtb8b, Zbtb9, Zc2hc1a, Zc3h11a, Zc3h14, Zc3hav1, Zc3hav1l, Zcchc24, Zdhhc18, Zdhhc4, Zdhhc8, Zfand1, Zfand5, Zfp106,
Zfp146, Zfp148, Zfp217, Zfp277, Zfp316, Zfp354c, Zfp367, Zfp385b, Zfp423, Zfp488, Zfp513, Zfp523, Zfp553, Zfp62, Zfp653, Zfp683, Zfp687, Zfp771, Zfpm1, Zfr, ZG16B, Zhx3, Zic4, Zkscan14, Zkscan6,
Zmiz2, Zmym4, Zmym5, Zmynd8, ZNF134, ZNF140, ZNF155, ZNF175, ZNF223, ZNF232, ZNF251, ZNF256, ZNF264, ZNF274, ZNF28, ZNF283, ZNF3, ZNF331, ZNF343, ZNF385D, ZNF396, ZNF415, ZNF416, ZNF442, ZNF454,
ZNF470, ZNF480, ZNF485, ZNF490, ZNF491, ZNF497, ZNF525, ZNF528, ZNF529, ZNF543, ZNF558, ZNF570, ZNF577, ZNF582, ZNF589, ZNF619, ZNF620, ZNF623, ZNF627, ZNF648, ZNF649, ZNF662, ZNF665, ZNF677, ZNF678,
ZNF684, ZNF69, ZNF696, ZNF707, ZNF713, ZNF736, ZNF765, ZNF782, ZNF79, ZNF792, Znf83, ZNF836, ZNF837, ZNF839, ZNF862, ZNF92, Znhit6, Zp1, Zpbp2, Zscan10, Zscan18, Zswim3, Zwint, Zyg11a

Gene list: AR 27623747 ChIP-Seq 22Rv1 Mouse Prostate Carcinoma
Study: PMID:27623747
